Organism: Homo sapiens
Source: Enrichr library Panther 2016
Set type: genes taking part in a curated pathway
Resource: http://www.pantherdb.org/pathway/

Genes (19):
TOP2A, POLD1, PRIM1, RFC4, RNASEH1, RFC2, POLA1, POLD2, RFC1, RPA2, RFC5, DNA2, H3-5, TOP2B, RFC3, XRN2, TOP1, H3-4, PCNA

Set: DNA replication Homo sapiens P00017
